Curated Gene Ontology annotations of one organism
Evidence codes: IDA direct assay

glutathione transferase activity (molecular function, GO:0004364)
- P83246 (Glutathione S-transferase): enables, IDA PMID:12139969

protein homodimerization activity (molecular function, GO:0042803)
- P83246: enables, IDA PMID:12139969

glutathione metabolic process (biological process, GO:0006749)
- P83246: involved in, IDA PMID:12139969

Organism: Asaphis violascens
